Gene set: ETF1
Species: Homo sapiens
Database: Harmonizome dataset Pathway Commons Protein-Protein Interactions
Description: eukaryotic translation termination factor 1. This gene encodes a class-1 polypeptide chain release factor. The encoded protein plays an essential role in directing termination of mRNA translation from the termination codons UAA, UAG and UGA. This protein is a component of the SURF complex which promotes degradation of prematurely terminated mRNAs via the mechanism of nonsense-mediated mRNA decay (NMD). Alternate splicing results in multiple transcript variants. Pseudogenes of this gene are found on chromosomes 6, 7, and X. [provided by RefSeq, Aug 2013] (NCBI Entrez Gene Database, 2107)
Link: http://www.ncbi.nlm.nih.gov/gene/2107
Set type: interacting protein
Association: protein-protein associations from low-throughput or high-throughput protein-protein interaction data
Measurement: association by data aggregation

Genes (1171):
AARS1, ABCE1, ABCF1, ABCF3, ACAT1, ACIN1, ACO2, ACP1, ACSM3, ACTB, ACTC1, ACTL6A, ACTN4, ACTR1A, ACTR2, ACTR3, ADAMTSL4, ADNP, AFDN, AFG2A, AFG2B, AGA, AHNAK, AHSG, AIMP2,
AK2, AKAP8, AKR7A2, ALB, ALDH18A1, ALDH6A1, ALDOA, ALYREF, AMPD3, ANAPC1, ANAPC2, ANAPC7, ANKHD1, ANKRD17, ANLN, ANP32B, ANXA1, ANXA11, ANXA7, AP1B1, AP1M1, AP2A1, AP2M1, AP2S1, AP3B1,
APBB1IP, API5, APOA1, APOA2, APOA4, APOC1, APOC2, APOC3, APOE, APRT, AQR, ARAP1, ARCN1, ARF4, ARF5, ARFGEF2, ARFIP1, ARGLU1, ARHGEF1, ARHGEF2, ARID1A, ARL2, ARPC3, ATAD3A, ATM,
ATP5F1A, ATP5F1B, ATP5F1C, ATP5ME, ATR, ATRX, ATXN2L, AURKA, AURKB, BABAM1, BAZ1A, BCAS2, BCL7C, BCLAF1, BID, BLM, BLVRB, BOLA2, BRD2, BRD4, BRD7, BRD8, BRIX1, BTAF1, BUB1,
BUB1B, BUB3, BYSL, BZW1, BZW2, C4A, CACYBP, CAD, CAND1, CAPG, CAPN1, CAPNS1, CAPRIN1, CAPZA1, CAPZB, CARD10, CARS2, CBL, CBX3, CCAR1, CCNB1, CCNT1, CCT2, CCT3, CCT4,
CCT5, CCT6A, CCT7, CCT8, CD2AP, CDC16, CDC20, CDC23, CDC27, CDC5L, CDC73, CDK1, CDK12, CDK3, CDK9, CDKN2AIP, CFB, CFD, CFH, CFL1, CHCHD3, CHD1L, CHD3, CHD4, CHD7,
CHD8, CHEK1, CHERP, CHKB, CHMP2A, CHMP4B, CIRBP, CKAP5, CLASP1, CLIC1, CLINT1, CLP1, CLPB, CLTA, CLTC, CNBP, CNOT1, CNOT10, CNOT12, CNOT3, COASY, COPA, COPB1, COPB2, COPG1,
COPG2, COPS3, COPS5, COPS6, CORO1B, CORO1C, CPNE3, CPSF1, CPSF2, CPSF3, CPSF4, CPSF7, CRKL, CSE1L, CSK, CSNK1A1, CSNK2B, CST3, CSTF3, CTNNA1, CTNND1, CTSD, CTSH, CTTN, CUL1,
CWC15, CYCS, DARS1, DAZAP1, DBN1, DCD, DCTN1, DCTN2, DDB1, DDOST, DDX1, DDX17, DDX18, DDX19A, DDX19B, DDX21, DDX23, DDX39A, DDX39B, DDX3X, DDX41, DDX42, DDX46, DDX47, DDX5,
DDX6, DECR1, DEPDC7, DERL1, DHX15, DHX16, DHX30, DHX8, DHX9, DIAPH1, DIAPH3, DIDO1, DMAP1, DNAJA1, DNAJC13, DNAJC7, DNM1L, DNM2, DNMT1, DOCK1, DOCK2, DOCK5, DOCK8, DPF2, DPP3,
DRG1, DSP, DTYMK, DYNC1H1, DYNC1LI1, DYNC1LI2, EBNA1BP2, ECT2, EDC4, EEF1A1, EEF1B2, EEF1D, EEF2, EEFSEC, EFTUD2, EHD1, EHD4, EHMT1, EIF2B4, EIF2D, EIF2S1, EIF2S2, EIF2S3, EIF3A, EIF3B,
EIF3C, EIF3D, EIF3E, EIF3G, EIF3H, EIF3I, EIF3K, EIF3L, EIF4A1, EIF4A2, EIF4A3, EIF4E, EIF4G1, EIF4G2, EIF4H, EIF5B, ELAVL1, ELF2, ELP1, EMD, ENAH, EPB41L3, EPN1, EPPK1, EPRS1,
EPS15, EPS15L1, EPS8L2, ERAL1, ERCC1, ERCC6L, ERLIN1, ESD, ESYT1, ETV6, EWSR1, EXOC1, EXOC2, EXOC3, EXOC4, EXOC5, EXOC7, EXOSC10, EXOSC6, F7, FAF1, FANCD2, FANCI, FARSB, FASN,
FBL, FEN1, FERMT1, FERMT3, FGA, FHOD1, FIP1L1, FKBP4, FKBPL, FLNA, FLNB, FLNC, FLOT1, FN1, FSCN1, FUBP1, FUBP3, FUS, FYTTD1, G3BP1, G3BP2, GALK1, GANAB, GAPDH, GARIN5B,
GART, GATAD2A, GATAD2B, GCN1, GEMIN4, GEMIN6, GET4, GFAP, GLRX3, GLUD2, GMPS, GNA14, GNAI3, GNAS, GNB1L, GNB3, GOLGA7, GOLGB1, GP1BB, GPS2, GRB2, GSDME, GSN, GSPT1, GSPT2,
GSTK1, GSTP1, GTF2B, GTF2I, GTF3C1, GTF3C2, GTF3C3, GTF3C4, GTF3C5, GTPBP1, GTPBP4, GULP1, H1-10, H1-4, H2BC13, H3-4, H4C6, HADHA, HAUS7, HBA2, HBE1, HBG1, HBG2, HBS1L, HBZ,
HDAC1, HDAC2, HDLBP, HEATR1, HECW2, HELLS, HIC2, HIP1, HIP1R, HIRA, HK2, HLTF, HMGA1, HMGB2, HNRNPA0, HNRNPA1, HNRNPA2B1, HNRNPA3, HNRNPAB, HNRNPC, HNRNPD, HNRNPDL, HNRNPF, HNRNPH1, HNRNPH3,
HNRNPK, HNRNPL, HNRNPM, HNRNPR, HNRNPU, HP1BP3, HPX, HSD17B10, HSP90AA1, HSP90AB1, HSP90B1, HSPA12A, HSPA1B, HSPA5, HSPA6, HSPA8, HSPA9, HSPB1, HSPD1, HSPE1, HTATSF1, HUWE1, IARS1, IGDCC4, IGF2BP1,
IGF2BP2, IGF2R, IGHG1, IK, IKBKE, ILF2, ILF3, ILK, IMMT, INPPL1, INTS1, INTS12, INTS13, INTS3, INTS6, INTS8, IPO5, IPO7, IPO9, IQGAP1, IST1, ITGA5, ITIH1, ITPK1, ITSN2,
KANSL1, KDM1A, KEAP1, KHDRBS1, KHSRP, KIAA0232, KIDINS220, KIF11, KIF21A, KIF27, KIF2C, KIF4A, KIFBP, KIFC1, KMT2D, KNL1, KPNA1, KPNA2, KPNB1, KRT1, KRT10, KRT13, KRT14, KRT16, KRT19,
KRT2, KRT5, KRT6A, KRT6B, KRT8, KRT9, KTI12, LARP1, LARS1, LAS1L, LDHA, LDLRAP1, LENG9, LGALS1, LIG4, LIMS1, LMNA, LMNB1, LMO7, LONP1, LRPPRC, LRRC1, LRRC40, LRRC47, LRRC59,
LRWD1, LSM3, LUC7L2, LYPLA1, LYPLA2, MACF1, MACROD1, MACROH2A1, MAD1L1, MAD2L1, MAGED2, MAGEE2, MAP2K2, MAP2K3, MAP2K4, MAP2K7, MAP4, MAP7, MAPK1, MAPRE1, MARK2, MARS1, MATR3, MAX, MAZ,
MBD3, MBNL1, MCM2, MCM4, MCM5, MCM7, MCMBP, MDN1, MED12, MED12L, MED16, MED4, MELK, MEMO1, METTL13, MIA2, MIF, MLF1, MLF2, MLH1, MLKL, MORF4L1, MORF4L2, MPP2, MRE11,
MRPL19, MRPL43, MRPS23, MRTO4, MSH2, MSH6, MTA2, MTA3, MTHFD1, MTREX, MVP, MYBBP1A, MYC, MYH9, MYL6, MYO15B, MYO18A, NAA15, NAA38, NACA, NACC1, NAPA, NAT10, NBN, NCAPD2,
NCAPG, NCAPH, NCOA3, NCOR1, NCOR2, NDC80, NDUFA2, NDUFS1, NDUFS3, NELFB, NELFCD, NF1, NFIC, NFKB2, NIBAN2, NIPBL, NIPSNAP2, NOLC1, NONO, NOP56, NPM1, NQO1, NR2C2, NR2F2, NR2F6,
NRG1, NSF, NSUN2, NSUN5, NT5DC2, NTPCR, NUCLEOLIN, NUDC, NUDT21, NUF2, NUP107, NUP153, NUP155, NUP188, NUP210, NUP214, NUP37, NUP93, OBSL1, OLA1, OR3A2, OR8D2, ORC2, ORC3, OXSR1,
PABPC1, PABPC4, PABPN1, PAFAH1B3, PAICS, PAK1, PAK4, PAN3, PARP1, PARP4, PARVA, PARVB, PAXIP1, PBRM1, PCBP1, PCBP2, PCDH1, PCF11, PCM1, PCMT1, PCNT, PDCD10, PDCD6, PDCD6IP, PDHA1,
PDIA5, PDLIM7, PELO, PELP1, PES1, PF4V1, PFAS, PFDN2, PFKL, PFKM, PFKP, PFN1, PGAM5, PHB1, PHB2, PHC3, PHF5A, PHGDH, PI4KA, PICALM, PIK3R2, PIK3R4, PIN1, PKN2, PKP2,
PKP3, PLA2G4F, PLEC, PLK1, PLRG1, PMVK, PNN, PNP, POGZ, POLD1, POLE, POLR1C, POLR2A, POLR2E, POLR3D, POLR3E, PPA1, PPBP, PPFIA1, PPIA, PPID, PPIH, PPIL1, PPM1D, PPP1CA,
PPP1CB, PPP1CC, PPP2CA, PPP2R1A, PPP2R1B, PPT1, PRCC, PRDX1, PRDX2, PRDX6, PRKAG1, PRKDC, PRMT1, PRMT5, PRORP, PRP4K, PRPF19, PRPF3, PRPF40A, PRPF6, PRPF8, PRRC2C, PRSS3, PRSS3P2, PSMA1,
PSMA4, PSMA7, PSMB1, PSMB2, PSMC1, PSMC2, PSMC3, PSMC4, PSMC5, PSMC6, PSMD1, PSMD11, PSMD12, PSMD13, PSMD2, PSMD3, PSMD9, PSME3, PSTPIP2, PTBP1, PTBP2, PTBP3, PTGES3, PTPN11, PTPN23,
PUF60, PUM1, PUM2, PURA, PWP1, PYCR1, QARS, QKI, QTRT2, RAB10, RAB35, RAC1, RAC2, RACGAP1, RACK1, RAD18, RAD21, RAD50, RAE1, RALY, RAN, RANBP1, RANBP2, RANGAP1, RAP1B,
RAP2B, RARS1, RARS2, RAVER1, RBBP4, RBBP5, RBBP7, RBM10, RBM14, RBM15, RBM17, RBM3, RBM39, RBM4, RBM45, RBM7, RBM8A, RBMX, RCC1, RCC2, RCOR1, RFC2, RFC3, RFC4, RFC5,
RFX1, RFX5, RIF1, RING1, RIOK1, RNF130, RNF17, RNF2, RNF32-DT, ROCK2, RPA1, RPL10, RPL10A, RPL11, RPL12, RPL13, RPL13A, RPL15, RPL17, RPL18, RPL18A, RPL19, RPL21, RPL22, RPL23,
RPL23A, RPL24, RPL26, RPL3, RPL30, RPL31, RPL32, RPL35, RPL36, RPL38, RPL4, RPL5, RPL6, RPL7, RPL7A, RPL8, RPLP0, RPN1, RPS11, RPS13, RPS14, RPS15A, RPS16, RPS18, RPS19,
RPS2, RPS20, RPS21, RPS23, RPS24, RPS25, RPS26, RPS27, RPS28, RPS3, RPS3A, RPS4X, RPS5, RPS6, RPS6KA4, RPS6KB2, RPS7, RPS9, RPSA, RSL1D1, RTCB, RTF1, RUVBL1, RUVBL2, RXRB,
RYR2, S100A7, S100A8, SACS, SAR1B, SARS1, SARS2, SART1, SART3, SASS6, SCAF8, SCAP, SCRIB, SCYL2, SDCBP, SDHA, SDHB, SEC23A, SEC23B, SEC24C, SEC31A, SEC31B, SEH1L, SENP3, SEPTIN7,
SEPTIN9, SETX, SF1, SF3A1, SF3A2, SF3A3, SF3B1, SF3B2, SF3B3, SF3B4, SFI1, SFPQ, SH3BP5, SHC1, SHMT2, SHOC2, SHROOM3, SIN3A, SLC25A5, SLC2A1, SLIRP, SLK, SMARCA2, SMARCA4, SMARCA5,
SMARCAD1, SMARCB1, SMARCC1, SMARCC2, SMARCD1, SMARCE1, SMC1A, SMC2, SMC3, SMC4, SMCHD1, SMG1, SMG8, SMG9, SMN2, SNAPC4, SND1, SNRNP200, SNRNP40, SNRNP70, SNRPA, SNRPA1, SNRPB2, SNRPD1, SNRPD2,
SNRPD3, SNRPE, SNRPF, SNUPN, SNW1, SNX12, SNX2, SNX3, SPEN, SPTAN1, SPTBN1, SQSTM1, SREK1, SRI, SRM, SRP14, SRP19, SRP54, SRP68, SRP72, SRP9, SRRM1, SRRM2, SRSF1, SRSF11,
SRSF2, SRSF3, SRSF4, SRSF5, SRSF6, SRSF7, SRSF9, SSRP1, SSUH2, ST13, STAB1, STAG1, STAG2, STAT3, STAT5B, STIP1, STK24, STMN1, STOM, STON2, SUGT1, SUMO1, SUPT16H, SUPV3L1, SYK,
SYMPK, SYNCRIP, TAF1, TAF12, TAF15, TAF5L, TAF9, TAGLN2, TANC2, TAOK1, TARDBP, TARS1, TBC1D15, TBL1XR1, TCERG1, TCP1, TFAM, THAP1, THOC1, THOC2, THRAP3, TIAL1, TIAM1, TLN1, TLN2,
TMEM160, TMOD3, TMPO, TNFAIP2, TNPO1, TOMM34, TOP1, TOP2A, TOX4, TPR, TPX2, TRAF6, TRAP1, TRIM21, TRIM28, TRIP12, TRIP13, TRMT10C, TRMT1L, TRRAP, TRUB1, TSC22D4, TSG101, TSN, TTC9C,
TTK, TTLL12, TTR, TUBA1C, TUBA3E, TUBA4A, TUBB, TUBB1, TUBB3, TUBB4B, TUBB6, TUBG1, TUBGCP2, TUBGCP3, TUBGCP4, TUFM, TWF1, TXN, TYMS, U2AF1, U2AF2, U2SURP, UBA5, UBAP2L, UBC,
UBE2M, UBE2N, UBE2NL, UBE2Q1, UBE2S, UBL4A, UBL5, UBN1, UBR4, UCHL5, UCK2, UMPS, UNC45A, UPF1, UPF2, USO1, USP10, USP24, USP39, USP48, UTP18, VAMP8, VAPA, VARS1, VASP,
VCAM1, VCL, VCP, VDAC1, VDAC2, VIM, VPS26A, VPS33A, VPS33B, VPS35, VPS36, VPS51, VRK1, VTA1, VWA8, WAPL, WDR18, WDR33, WDR36, WDR5, WIZ, WRNIP1, XPO1, XPO5, XPO6,
XRCC5, XRCC6, XRN2, YARS1, YBX1, YBX3, YEATS4, YES1, YLPM1, YTHDC2, YTHDF2, YWHAB, YWHAE, YWHAZ, YY1, ZBTB7C, ZC3HC1, ZNF292, ZNF326, ZNF638, ZYX
